Organism: Dictyostelium discoideum
Source: Gene Ontology annotations
Aspect: molecular function
Evidence codes: IDA direct assay

Genes annotated directly (1):
- agps (alkyl-dihydroxyacetonephosphate synthase): enables, IDA PMID:17562315

Further genes annotated to more specific terms (6):
DDB_G0267546, DDB_G0267918, iplA, rps10, rps4, xpr1

GO term: alcohol binding
Binding to an alcohol, any of a class of alkyl compounds containing a hydroxyl group.
Identifier: GO:0043178
Parent terms: is a small molecule binding
Child terms with annotated genes: inositol hexakisphosphate binding (4); thiamine binding (1); inositol 1,4,5 trisphosphate binding (1)
